# PAS complex

Organism: Gallus gallus
Source: Gene Ontology annotations
Aspect: cellular component
Evidence codes: IBA biological aspect of ancestor; IEA electronic annotation

A phosphatidylinositol kinase complex that contains a phosphatidylinositol-3-phosphate 5-kinase subunit (Fab1p in yeast; PIKFYVE in mammals), a kinase activator, and a phosphatase, and may also contain additional proteins; it is involved in regulating the synthesis and turnover of phosphatidylinositol 3,5-bisphosphate. In mammals the complex is composed of PIKFYVE, FIG4 and VAC14. In yeast it is composed of Atg18p, Fig4p, Fab1p, Vac14p and Vac7p.

Genes annotated directly (3):
- FIG4 (FIG4 phosphoinositide 5-phosphatase): part of, IEA
- PIKFYVE (phosphoinositide kinase, FYVE-type zinc finger containing): part of, IEA
- VAC14 (Vac14, PIKFYVE complex component): part of, IEA; IBA

Identifier: GO:0070772
Parent terms: is a transferase complex, transferring phosphorus-containing groups; is a membrane protein complex; part of vacuolar membrane
